Organism: Macaca mulatta
Source: Gene Ontology annotations
Aspect: biological process
Evidence codes: IEA electronic annotation

Genes annotated directly (1):
- SOCS5 (suppressor of cytokine signaling 5): involved in, IEA

Further genes annotated to more specific terms (9):
ADCY8, ADCY3, ADCY7, ADCY4, ADCY5, ADCY1, ADCY2, ADCY6, ADCY9

GO term: vascular endothelial cell response to fluid shear stress
Any response to fluid shear stress in a vascular endothelial cell.
Identifier: GO:0097699
Synonyms: blood vessel endothelial cell response to fluid shear stress
Parent terms: is a cellular response to fluid shear stress
Child terms with annotated genes: vascular endothelial cell response to laminar fluid shear stress (9)
